# Arm Pain

Organism: Homo sapiens
Source: Harmonizome dataset DisGeNET Gene-Phenotype Associations
Set type: phenotype
Association: gene-phenotype associations curated from genetic association studies
Measurement: genetic association by data aggregation from genome-wide association and other genetic association studies

Genes (10):
MFN2, SPNS1, HTR2A, ZNF35, HTR3A, CNTN3, FLI1, NDUFS4, NARS1, AVPR2

Link: https://www.disgenet.org/browser/0/1/0/C0239377
